Nicolaides-Baraitser syndrome
Mus musculus, Alliance of Genome Resources disease annotations

A syndrome that is characterized by severely impaired intellectual development, early-onset seizures, short stature, dysmorphic facial features, and sparse hair and that has material basis in heterozygous mutation in the SMARCA2 gene on chromosome 9p24.

Identifier: DOID:0081441
Synonyms: intellectual disability-sparse hair-brachydactyly syndrome; NBS; NCBRS; sparse hair and mental retardation; sparse hair-impaired intellectual development syndrome
Parent terms: is a autosomal dominant disease; is a intellectual disability; is a syndrome; is a hypotrichosis; is a Congenital Foot Deformities; is a Facies
Evidence codes: IEA electronic annotation

Associated genes (2):
- Smarca2 (SWI/SNF related BAF chromatin remodeling complex subunit ATPase 2): implicated via orthology, IEA based on SMARCA2 (Hsa), brm (Dme)
- Smarca4 (SWI/SNF related, matrix associated, actin dependent regulator of chromatin, subfamily a, member 4): implicated via orthology, IEA based on brm (Dme)
